# syndromic X-linked intellectual disability type 10

Organism: Mus musculus
Source: Alliance of Genome Resources disease annotations
Evidence codes: IEA electronic annotation

A syndromic X-linked intellectual disability characterized by mild intellectual deficit associated with choreoathetosis and abnormal behaviour that has material basis in mutation in the HSD17B10 gene on chromosome Xp11.22.

Associated genes (1):
- Hsd17b10 (hydroxysteroid (17-beta) dehydrogenase 10): implicated via orthology, IEA based on HSD17B10 (Hsa), scu (Dme)

Identifier: DOID:0060810
Synonyms: 17beta-hydroxysteroid dehydrogenase type 10 deficiency; 17-Beta-Hydroxysteroid Dehydrogenase X Deficiency; 2-Methyl-3-Hydroxybutyric Aciduria; 2-Methyl-3-Hydroxybutyryl-CoA Dehydrogenase Deficiency; 3-Hydroxy-2-Methylbutyryl-CoA Dehydrogenase Deficiency; 3-Hydroxyacyl-CoA Dehydrogenase II Deficiency
Parent terms: is a syndromic X-linked intellectual disability; is a lipid metabolism disorder; is a Dyskinesias
